PTHLH (Homo sapiens): relations recorded in MSigDB transcription factor motif sets

PTHLH has its expression controlled by ATF2; ATF3; EBF2; ELK1; FOXJ2; GFI1; HLF; HMGA1; HSF1; LEF1; NF1; NFIL3; OR5I1; PBX1; POU1F1; POU2F1; POU3F2; RELA; SP1; SPI1; STAT1; TCF3; TFCP2; ZEB1.